compression
Homo sapiens, Harmonizome dataset GeneRIF Biological Term Annotations

Set type: biological term
Association: gene-biological term associations from literature-supported statements describing functions of genes
Measurement: association by literature curation

Genes (15):
- APOE (apolipoprotein E)
- APP (amyloid beta precursor protein)
- CEMP1 (cementum protein 1)
- COL2A1 (collagen type II alpha 1 chain)
- CSF3 (colony stimulating factor 3)
- CTSB (cathepsin B)
- CTSL (cathepsin L)
- HBEGF (heparin binding EGF like growth factor)
- IBSP (integrin binding sialoprotein)
- IL1B (interleukin 1 beta)
- IL1R1 (interleukin 1 receptor type 1)
- MMP3 (matrix metallopeptidase 3)
- S100B (S100 calcium binding protein B)
- SFTPC (surfactant protein C)
- TNFSF11 (TNF superfamily member 11)
